Disease: Peroxisome Biogenesis Disorder, Complementation Group C
Species: Homo sapiens
Database: DisGeNET, all sources
UMLS: C1832232
Class: Disease or Syndrome

Score below 0.1, mostly text-mined (8):
CA2, SLC25A20, TGM2, CYP17A1, ERBB2, SLC22A1, GGCT, DNLZ
